microRNA set: BAD-BCL-2 complex (GO:0097138)
Species: Homo sapiens
Database: miEAA, GO Annotations indirect mature

microRNAs (69):
- hsa-miR-18a-5p
- hsa-miR-215-5p
- hsa-miR-204-5p
- hsa-miR-196b-5p
- hsa-miR-34a-3p
- hsa-miR-708-5p
- hsa-miR-16-1-3p
- hsa-miR-7-5p
- hsa-miR-125b-5p
- hsa-miR-34c-5p
- hsa-miR-24-2-5p
- hsa-miR-192-5p
- hsa-miR-33b-5p
- hsa-miR-211-5p
- hsa-miR-29b-3p
- hsa-miR-630
- hsa-miR-181b-5p
- hsa-miR-182-5p
- hsa-miR-206
- hsa-miR-153-3p
- hsa-miR-376c-3p
- hsa-miR-181c-5p
- hsa-miR-9-5p
- hsa-miR-503-5p
- hsa-miR-126-3p
- hsa-miR-34b-5p
- hsa-miR-184
- hsa-miR-494-3p
- hsa-miR-125a-5p
- hsa-miR-181d-5p
- hsa-miR-1915-3p
- hsa-miR-497-5p
- hsa-miR-330-5p
- hsa-miR-205-5p
- hsa-miR-136-5p
- hsa-miR-29a-3p
- hsa-miR-190b-5p
- hsa-miR-181a-5p
- hsa-miR-139-5p
- hsa-miR-17-5p
- hsa-miR-448
- hsa-miR-135a-5p
- hsa-miR-21-5p
- hsa-miR-96-5p
- hsa-miR-1284
- hsa-miR-30b-5p
- hsa-miR-26a-1-3p
- hsa-miR-451a
- hsa-miR-15a-5p
- hsa-miR-15a-3p
- hsa-miR-29c-3p
- hsa-miR-200c-3p
- hsa-miR-148a-3p
- hsa-miR-224-5p
- hsa-miR-365a-3p
- hsa-miR-200b-3p
- hsa-miR-34b-3p
- hsa-miR-429
- hsa-miR-195-5p
- hsa-miR-143-3p
- hsa-miR-16-5p
- hsa-miR-20a-5p
- hsa-miR-375-3p
- hsa-miR-34a-5p
- hsa-let-7a-5p
- hsa-miR-98-5p
- hsa-miR-103a-3p
- hsa-miR-449a
- hsa-miR-15b-5p
